Organism: Homo sapiens
Source: Harmonizome dataset GO Cellular Component Annotations 2015
Set type: cellular component

Genes (21):
- H2AB1 (H2A.B variant histone 1)
- H2AC25 (H2A clustered histone 25)
- H2BC1 (H2B clustered histone 1)
- H2BC11 (H2B clustered histone 11)
- H2BC12 (H2B clustered histone 12)
- H2BC13 (H2B clustered histone 13)
- H2BC14 (H2B clustered histone 14)
- H2BC15 (H2B clustered histone 15)
- H2BC17 (H2B clustered histone 17)
- H2BC18 (H2B clustered histone 18)
- H2BC21 (H2B clustered histone 21)
- H2BC26 (H2B clustered histone 26)
- H2BC3 (H2B clustered histone 3)
- H2BC5 (H2B clustered histone 5)
- H2BC9 (H2B clustered histone 9)
- H2BW1 (H2B.W histone 1)
- H2BW2 (H2B.W histone 2)
- H3-4 (H3.4 histone, cluster member)
- IRF4 (interferon regulatory factor 4)
- MPHOSPH8 (M-phase phosphoprotein 8)
- TCF3 (transcription factor 3)

Gene set: nuclear nucleosome
A complex comprised of DNA wound around a multisubunit core and associated proteins, which forms the primary packing unit of DNA in the nucleus into higher order structures. (Gene Ontology, GO_0000788)
Link: http://amigo.geneontology.org/amigo/term/GO:0000788
